Organism: Homo sapiens
Source: miEAA, miRPathDB Reactome mature

microRNAs (11):
- hsa-miR-4282
- hsa-miR-138-5p
- hsa-miR-4528
- hsa-miR-20a-5p
- hsa-miR-466
- hsa-miR-4470
- hsa-miR-18a-5p
- hsa-miR-145-5p
- hsa-miR-3074-3p
- hsa-miR-377-3p
- hsa-miR-22-3p

microRNA set: PTK6 Expression
